Organism: Homo sapiens
Source: Enrichr library Jensen TISSUES
Set type: genes or proteins expressed in a tissue or cell type
Resource: http://tissues.jensenlab.org/

Genes (49):
ABCG2, ALB, CBX8, CCL11, CD4, CD40LG, CD68, CD79A, CD8A, CETN2, CXCL8, DCXR, DEFB4A, FA2H, HCFC1, ICAM1, IFNA2, IL13, IL1B, IL4, IL5, IL6, KRT12, KRT13, KRT15,
KRT19, KRT3, KRT4, KRT7, LCN1, LYVE1, MBD5, MMP3, MMP9, MUC1, MUC4, MUC5AC, MUC7, OPTN, PAX6, PLD3, PLG, REV1, RHNO1, RNASE3, RNGTT, TGFB1, TNF, VEGFA

Gene list: Conjunctiva
